# Negative regulation of the PI3K/AKT network

Organism: Homo sapiens
Source: Harmonizome dataset Reactome Pathways
Set type: pathway
Association: protein-pathway associations from curated pathways
Measurement: association by literature curation

Genes (8):
PHLPP1 THEM4 AKT2 PTEN PHLPP2 AKT3 AKT1 TRIB3

Link: http://www.reactome.org/PathwayBrowser/#/R-HSA-199418
